Structure: v'es2 neuron
Species: Drosophila melanogaster
Database: Alliance of Genome Resources curated wild-type expression
Description: Larval sensory neuron found in the ventral' cluster of abdominal segments 1-7 (Dambly-Chaudiere and Ghysen, 1986; Bodmer et al., 1989). It develops from a common precursor with the abdominal v'dap (v'pda) neuron (Brewster and Bodmer, 1995; Veling et al., 2019). There are two of these cells per A1-7 hemisegment, and they innervate the vc5 sensillum (Dambly-Chaudiere and Ghysen, 1986; Orgogozo and Grueber, 2005). It fasciculates in branch a of the segmental nerve, SNa (Campos-Ortega and Hartenstein, 1997).
Identifier: FBbt:00002050
Synonyms: larval abdominal v'es2 neuron; larval vc5 neuron; larval vp5 neuron
Parent terms: is a larval segmental nerve sensory neuron; is a larval abdominal segmental nerve neuron; is a larval abdominal nerve sensory neuron; is a sensory neuron of campaniform sensillum; is a larval external sense organ sensory neuron; is a abdominal sensory neuron

Genes expressed here (4):
- ct (cut): (embryonic stage 10, immunohistochemistry) PMID:1977661; (embryonic stage 11, immunohistochemistry) PMID:1977661
- Root (Rootletin): (late embryonic stage, immunohistochemistry) PMID:26483560
- tap (target of Poxn): (embryonic stage, immunohistochemistry) PMID:9210583
- TrpA1 (Transient receptor potential cation channel A1): (third instar larval stage, in situ reporter) PMID:21931740
